Organism: Homo sapiens
Source: miEAA, miRBase Seed family mature

microRNAs (2):
- hsa-miR-551a
- hsa-miR-551b-3p

microRNA set: CGACCCA
